Organism: Homo sapiens
Source: Enrichr library Azimuth 2023
Set type: marker genes of a cell type
Resource: https://azimuth.hubmapconsortium.org/

Genes (9):
MAGI2 BICC1 MYO9A COL4A3 ARHGAP29 FOXP2 PAX8 NEBL PTPN14

Set: Kidney-L2-Descending Thin Limb Type 3
